microRNA set: large ribosomal subunit (GO:0015934)
Species: Homo sapiens
Database: miEAA, GO Annotations indirect mature

microRNAs (72):
- hsa-miR-103a-2-5p
- hsa-miR-125a-3p
- hsa-miR-138-2-3p
- hsa-miR-141-5p
- hsa-miR-181a-5p
- hsa-miR-181b-5p
- hsa-miR-181c-5p
- hsa-miR-181d-5p
- hsa-miR-196a-3p
- hsa-miR-197-3p
- hsa-miR-214-5p
- hsa-miR-26a-5p
- hsa-miR-3150b-3p
- hsa-miR-3202
- hsa-miR-320a-3p
- hsa-miR-323b-5p
- hsa-miR-3678-5p
- hsa-miR-3912-3p
- hsa-miR-3915
- hsa-miR-3928-3p
- hsa-miR-410-5p
- hsa-miR-4262
- hsa-miR-4436b-3p
- hsa-miR-4476
- hsa-miR-4632-5p
- hsa-miR-4649-5p
- hsa-miR-4685-5p
- hsa-miR-4689
- hsa-miR-4710
- hsa-miR-4742-5p
- hsa-miR-4777-5p
- hsa-miR-4784
- hsa-miR-4802-5p
- hsa-miR-494-5p
- hsa-miR-518d-5p
- hsa-miR-518e-5p
- hsa-miR-518f-5p
- hsa-miR-519a-5p
- hsa-miR-519b-5p
- hsa-miR-519c-5p
- hsa-miR-520c-5p
- hsa-miR-522-5p
- hsa-miR-523-5p
- hsa-miR-526a-5p
- hsa-miR-544a
- hsa-miR-552-3p
- hsa-miR-576-5p
- hsa-miR-6071
- hsa-miR-6508-5p
- hsa-miR-6514-3p
- hsa-miR-6717-5p
- hsa-miR-6721-5p
- hsa-miR-6729-5p
- hsa-miR-6735-5p
- hsa-miR-6738-3p
- hsa-miR-6811-3p
- hsa-miR-6828-3p
- hsa-miR-6837-5p
- hsa-miR-6858-5p
- hsa-miR-6876-5p
- hsa-miR-6879-5p
- hsa-miR-6894-5p
- hsa-miR-7113-5p
- hsa-miR-7154-3p
- hsa-miR-765
- hsa-miR-766-5p
- hsa-miR-769-3p
- hsa-miR-7843-5p
- hsa-miR-7977
- hsa-miR-8067
- hsa-miR-877-3p
- hsa-miR-92a-3p
